Rxra (retinoid X receptor alpha)
Mus musculus, TransmiR v3, ChIP-seq

Level 1: binding at a predicted promoter (310):
mmu-mir-3089, mmu-mir-12206, mmu-mir-292b, mmu-mir-6406, mmu-mir-7005, mmu-mir-1843a, mmu-mir-125b-1, mmu-mir-350, mmu-mir-466f-4, mmu-mir-759, mmu-mir-7059, mmu-mir-448, mmu-mir-12188, mmu-mir-12194, mmu-mir-21c, mmu-mir-7578, mmu-mir-6927, mmu-mir-5136, mmu-mir-7223, mmu-mir-9-1, mmu-mir-6983, mmu-mir-215, mmu-mir-211, mmu-mir-32, mmu-mir-299a,
mmu-mir-3964, mmu-mir-378c, mmu-mir-5118, mmu-mir-7119, mmu-mir-106a, mmu-mir-12198, mmu-mir-483, mmu-mir-196a-1, mmu-mir-6349, mmu-mir-6950, mmu-mir-5104b, mmu-mir-8099-1, mmu-mir-12195, mmu-mir-1907, mmu-mir-7055, mmu-mir-7227, mmu-mir-124b, mmu-mir-12201, mmu-mir-6405, mmu-mir-7b, mmu-mir-194-2, mmu-mir-3968, mmu-mir-6374, mmu-mir-6481, mmu-mir-6386,
mmu-mir-1936, mmu-mir-5617, mmu-mir-22, mmu-mir-196a-2, mmu-mir-3552, mmu-mir-6937, mmu-mir-8096, mmu-mir-12180, mmu-mir-17, mmu-mir-6956, mmu-mir-1903, mmu-mir-101a, mmu-mir-449a, mmu-mir-19a, mmu-mir-762, mmu-mir-484, mmu-mir-1946b, mmu-mir-7676-1, mmu-mir-1893, mmu-mir-18a, mmu-mir-6546, mmu-mir-7680, mmu-mir-138-2, mmu-mir-669n, mmu-mir-3086,
mmu-mir-24-1, mmu-mir-5626, mmu-mir-1197, mmu-mir-5119, mmu-mir-12181, mmu-mir-23a, mmu-let-7a-1, mmu-mir-27a, mmu-mir-7063, mmu-mir-486a, mmu-mir-1969, mmu-mir-1983, mmu-mir-5135, mmu-mir-7214, mmu-mir-101c, mmu-mir-19b-1, mmu-mir-193b, mmu-mir-7660, mmu-mir-6399, mmu-mir-1264, mmu-mir-691, mmu-mir-708, mmu-mir-7681, mmu-mir-6413, mmu-mir-7235,
mmu-mir-8120, mmu-mir-7684, mmu-mir-125b-2, mmu-mir-1195, mmu-mir-7226, mmu-mir-5615-1, mmu-mir-9769, mmu-mir-6335, mmu-mir-764, mmu-mir-5110, mmu-mir-146b, mmu-mir-204, mmu-mir-135b, mmu-mir-6982, mmu-mir-7210, mmu-mir-5098, mmu-mir-7091, mmu-mir-6409, mmu-mir-490, mmu-mir-7072, mmu-mir-1954, mmu-mir-92a-2, mmu-mir-194-1, mmu-mir-7220, mmu-mir-128-2,
mmu-mir-695, mmu-mir-8119, mmu-mir-6376, mmu-mir-7233, mmu-mir-122b, mmu-mir-6969, mmu-mir-20b, mmu-mir-12202, mmu-mir-99b, mmu-mir-3074-2, mmu-mir-326, mmu-mir-688, mmu-mir-6540, mmu-mir-7086, mmu-mir-24-2, mmu-mir-126b, mmu-mir-1912, mmu-mir-7023, mmu-mir-3102, mmu-mir-203b, mmu-mir-6993, mmu-mir-6936, mmu-mir-378a, mmu-mir-6394, mmu-mir-6977,
mmu-mir-212, mmu-let-7e, mmu-mir-12191, mmu-mir-7015, mmu-mir-7031, mmu-mir-20a, mmu-mir-12197, mmu-mir-6995, mmu-mir-10b, mmu-mir-363, mmu-mir-6961, mmu-let-7k, mmu-mir-3620, mmu-mir-8097, mmu-mir-3065, mmu-mir-92a-1, mmu-mir-3083b, mmu-mir-6918, mmu-mir-380, mmu-mir-6369, mmu-mir-6973a, mmu-mir-7011, mmu-mir-449c, mmu-let-7j, mmu-mir-7064,
mmu-mir-3965, mmu-mir-3473c, mmu-mir-411, mmu-mir-6397, mmu-mir-361, mmu-mir-23b, mmu-mir-3100, mmu-mir-129-2, mmu-mir-1932, mmu-mir-139, mmu-mir-6914, mmu-mir-3109, mmu-mir-7688, mmu-mir-12192, mmu-mir-6944, mmu-mir-7656, mmu-mir-152, mmu-mir-721, mmu-mir-218-1, mmu-mir-365-2, mmu-mir-7240, mmu-mir-7025, mmu-mir-7057, mmu-mir-379, mmu-mir-1970b,
mmu-mir-6344, mmu-mir-187, mmu-mir-3093, mmu-mir-1298, mmu-mir-7084, mmu-mir-290b, mmu-mir-5126, mmu-mir-12205, mmu-mir-6915, mmu-mir-192, mmu-mir-763, mmu-mir-1271, mmu-mir-6346, mmu-mir-1970c, mmu-mir-497b, mmu-mir-1231, mmu-mir-7047, mmu-mir-329, mmu-mir-19b-2, mmu-mir-5103, mmu-mir-7033, mmu-mir-6923, mmu-mir-1905, mmu-mir-7671, mmu-mir-7003,
mmu-mir-12184, mmu-mir-34a, mmu-let-7f-1, mmu-mir-5627, mmu-mir-6926, mmu-mir-12196, mmu-mir-670, mmu-mir-1962, mmu-mir-132, mmu-mir-6353, mmu-mir-6415, mmu-mir-1945, mmu-mir-9768, mmu-mir-218-2, mmu-mir-6236, mmu-mir-1668, mmu-mir-219a-1, mmu-mir-196b, mmu-mir-3058, mmu-mir-6387, mmu-mir-8090, mmu-mir-27b, mmu-mir-7004, mmu-mir-7078, mmu-mir-6347,
mmu-mir-18b, mmu-mir-5129, mmu-mir-3067, mmu-mir-365-1, mmu-mir-8091, mmu-mir-760, mmu-mir-6769b, mmu-mir-7076, mmu-mir-1911, mmu-mir-12204, mmu-mir-12186, mmu-mir-5107, mmu-mir-874, mmu-mir-7087, mmu-mir-203, mmu-mir-338, mmu-mir-7077, mmu-mir-140, mmu-mir-7687, mmu-mir-758, mmu-mir-9-2, mmu-mir-744, mmu-mir-12185, mmu-mir-12193, mmu-mir-8115,
mmu-mir-5108, mmu-mir-224, mmu-mir-6392, mmu-mir-452, mmu-mir-681, mmu-mir-8100, mmu-mir-7012, mmu-mir-125a, mmu-mir-6365, mmu-mir-6953, mmu-mir-6935, mmu-mir-1931, mmu-mir-1941, mmu-mir-8111, mmu-mir-3073b, mmu-mir-7673, mmu-mir-323, mmu-mir-3076, mmu-mir-8103, mmu-mir-6383, mmu-mir-3075, mmu-mir-12182, mmu-mir-449b, mmu-mir-5112, mmu-mir-6366,
mmu-mir-12178, mmu-mir-5620, mmu-mir-7224, mmu-mir-7043, mmu-mir-7659, mmu-mir-684-2, mmu-mir-12187, mmu-mir-8105, mmu-mir-592, mmu-mir-6917

Level 2: binding at a promoter supported by high-throughput data (353):
mmu-mir-148a, mmu-mir-6986, mmu-mir-423, mmu-mir-200c, mmu-mir-339, mmu-mir-290a, mmu-mir-1198, mmu-mir-3064, mmu-mir-7000, mmu-mir-6391, mmu-mir-7042, mmu-mir-103-1, mmu-mir-872, mmu-mir-30d, mmu-mir-6997, mmu-mir-5624, mmu-mir-3960, mmu-mir-29a, mmu-mir-214, mmu-mir-126a, mmu-mir-5128, mmu-mir-6905, mmu-mir-7008, mmu-mir-6966, mmu-mir-6407,
mmu-mir-145a, mmu-mir-6928, mmu-mir-6952, mmu-mir-6938, mmu-mir-6403, mmu-mir-3084-1, mmu-mir-761, mmu-mir-191, mmu-mir-3057, mmu-mir-5131, mmu-mir-122, mmu-mir-692-1, mmu-mir-698, mmu-mir-6902, mmu-mir-7068, mmu-mir-21a, mmu-mir-1898, mmu-mir-210, mmu-mir-7089, mmu-mir-7067, mmu-mir-7022, mmu-mir-6897, mmu-mir-6968, mmu-mir-7024, mmu-mir-7037,
mmu-mir-6400, mmu-mir-25, mmu-mir-331, mmu-mir-6398, mmu-mir-1947, mmu-mir-291a, mmu-mir-877, mmu-mir-7115, mmu-mir-7a-1, mmu-mir-1191a, mmu-mir-5121, mmu-mir-7002, mmu-mir-1968, mmu-mir-5621, mmu-mir-7065, mmu-mir-6954, mmu-mir-5625, mmu-mir-6949, mmu-mir-28a, mmu-mir-6541, mmu-mir-1948, mmu-mir-5619, mmu-mir-1938, mmu-mir-5125, mmu-mir-7073,
mmu-mir-7046, mmu-mir-98, mmu-mir-7026, mmu-mir-7670, mmu-mir-3105, mmu-mir-6911, mmu-mir-185, mmu-mir-7665, mmu-mir-186, mmu-mir-5623, mmu-mir-3082, mmu-mir-6899, mmu-mir-7016, mmu-mir-3097, mmu-mir-1927, mmu-mir-5123, mmu-mir-6908, mmu-mir-1942, mmu-mir-7237, mmu-mir-1964, mmu-mir-6922, mmu-mir-7669, mmu-mir-8101, mmu-mir-106b, mmu-mir-6943,
mmu-mir-7061, mmu-mir-692-2, mmu-mir-1967, mmu-mir-16-1, mmu-mir-3084-2, mmu-mir-7027, mmu-mir-6940, mmu-mir-6418, mmu-mir-345, mmu-mir-7034, mmu-mir-7663, mmu-mir-5101, mmu-mir-6345, mmu-mir-6516, mmu-mir-1306, mmu-mir-30e, mmu-mir-208a, mmu-mir-7017, mmu-mir-702, mmu-mir-6901, mmu-mir-301a, mmu-mir-678, mmu-mir-3066, mmu-mir-5114, mmu-let-7c-2,
mmu-let-7b, mmu-mir-6963, mmu-mir-292a, mmu-mir-7053, mmu-mir-7650, mmu-mir-7653, mmu-mir-15a, mmu-mir-6925, mmu-mir-143, mmu-mir-6930, mmu-mir-219b, mmu-mir-3092, mmu-mir-29c, mmu-mir-664, mmu-mir-6967-2, mmu-mir-6909, mmu-mir-5709, mmu-mir-6898, mmu-mir-701, mmu-mir-1950, mmu-mir-1982, mmu-mir-92b, mmu-mir-704, mmu-mir-6371, mmu-let-7f-2,
mmu-mir-293, mmu-mir-294, mmu-mir-7020, mmu-mir-8094, mmu-mir-6958, mmu-mir-6920, mmu-mir-3569, mmu-mir-6964, mmu-mir-7088, mmu-mir-8107, mmu-mir-1894, mmu-mir-7041, mmu-mir-671, mmu-mir-1951, mmu-mir-3971, mmu-mir-6913, mmu-mir-6910, mmu-mir-1b, mmu-mir-100, mmu-mir-3098, mmu-mir-1291, mmu-mir-6916, mmu-mir-3618, mmu-mir-7678, mmu-mir-5134,
mmu-mir-3473g, mmu-mir-7646, mmu-mir-6931, mmu-mir-7682, mmu-mir-29b-2, mmu-mir-1199, mmu-mir-6998, mmu-mir-7081, mmu-mir-6904, mmu-mir-6992, mmu-mir-8102, mmu-mir-5122, mmu-mir-8104, mmu-mir-687, mmu-mir-3091, mmu-mir-221, mmu-mir-30c-2, mmu-mir-7021, mmu-mir-7071, mmu-mir-7001, mmu-mir-6975, mmu-mir-1929, mmu-mir-6984, mmu-mir-7036b, mmu-mir-6955,
mmu-mir-802, mmu-mir-7036a, mmu-mir-697, mmu-mir-8112, mmu-mir-26a-2, mmu-mir-5100, mmu-mir-707, mmu-mir-130a, mmu-mir-6962, mmu-mir-6903, mmu-mir-6929, mmu-mir-1192, mmu-mir-5615-2, mmu-mir-3473e, mmu-mir-6996, mmu-mir-3572, mmu-mir-6987, mmu-mir-6948, mmu-mir-1958, mmu-mir-425, mmu-mir-6988, mmu-mir-6942, mmu-mir-8093, mmu-mir-295, mmu-mir-7051,
mmu-mir-1960, mmu-mir-340, mmu-mir-7038, mmu-mir-6946, mmu-mir-5130, mmu-mir-7092, mmu-mir-1933, mmu-mir-141, mmu-mir-8114, mmu-mir-7019, mmu-mir-3535, mmu-mir-546, mmu-mir-5124a, mmu-mir-1839, mmu-mir-6970, mmu-mir-3154, mmu-mir-6900, mmu-mir-7069, mmu-mir-7231, mmu-mir-6967-1, mmu-mir-101b, mmu-mir-6951, mmu-mir-6994, mmu-mir-5106, mmu-mir-6921,
mmu-mir-6539, mmu-mir-10a, mmu-mir-3077, mmu-mir-3060, mmu-mir-3473d, mmu-mir-3069, mmu-mir-199a-1, mmu-mir-6979, mmu-mir-30a, mmu-mir-6959, mmu-mir-5113, mmu-mir-7676-2, mmu-mir-7212, mmu-mir-3061, mmu-mir-7225, mmu-mir-26b, mmu-mir-7664, mmu-mir-7655, mmu-mir-93, mmu-mir-1892, mmu-mir-7009, mmu-mir-148b, mmu-mir-677, mmu-mir-199b, mmu-mir-709,
mmu-mir-2861, mmu-mir-6989, mmu-mir-30c-1, mmu-mir-6947, mmu-mir-7219, mmu-mir-6912, mmu-mir-6960, mmu-mir-222, mmu-mir-8118, mmu-mir-1934, mmu-mir-7118, mmu-mir-3094, mmu-mir-6971, mmu-mir-3101, mmu-mir-686, mmu-mir-3095, mmu-mir-343, mmu-mir-7668, mmu-mir-103-2, mmu-mir-1191b, mmu-mir-7647, mmu-mir-6359, mmu-mir-8106, mmu-mir-128-1, mmu-mir-8092,
mmu-mir-6999, mmu-mir-7054, mmu-mir-7028, mmu-mir-7661, mmu-mir-7651, mmu-mir-1843b, mmu-mir-7052, mmu-mir-1249, mmu-mir-7060, mmu-mir-320, mmu-mir-692-3, mmu-mir-1930, mmu-mir-7079, mmu-mir-29b-1, mmu-let-7a-2, mmu-mir-5618, mmu-mir-6965, mmu-mir-7082, mmu-mir-7672, mmu-mir-7085, mmu-mir-207, mmu-mir-199a-2, mmu-mir-3068, mmu-mir-1956, mmu-mir-7075,
mmu-mir-291b, mmu-mir-7677, mmu-mir-2139, mmu-mir-7652, mmu-let-7g, mmu-mir-574, mmu-mir-6896, mmu-mir-190a, mmu-mir-5622, mmu-mir-7675, mmu-mir-652, mmu-mir-6978, mmu-mir-3088, mmu-mir-3474, mmu-mir-7116, mmu-mir-33, mmu-mir-5133, mmu-mir-719, mmu-mir-7674, mmu-mir-7090, mmu-mir-3113, mmu-mir-8108, mmu-mir-1981, mmu-mir-6972, mmu-mir-8098,
mmu-mir-6907, mmu-mir-6990, mmu-mir-107
